# D-tyrosyl-tRNA(Tyr) deacylase activity

Organism: Gallus gallus
Source: Gene Ontology annotations
Aspect: molecular function
Evidence codes: IBA biological aspect of ancestor; IEA electronic annotation; ISS sequence or structural similarity

Catalysis of the reaction: D-tyrosyl-tRNATyr + H2O = D-tyrosine + tRNATyr. Removal of a D-tyrosine from a charged tRNA(Tyr).

Genes annotated directly (2):
- DTD1 (D-tyrosyl-tRNA deacylase 1): enables, IBA
- DTD2 (D-tyrosyl-tRNA deacylase 2 (putative)): enables, ISS; IBA; IEA

Identifier: GO:0051500
Parent terms: is a D-aminoacyl-tRNA deacylase activity
